Organism: Gallus gallus
Source: miEAA, miRBase Seed family mature

microRNAs (1):
gga-miR-6557-5p

microRNA set: CGGAGGA
